Organism: Homo sapiens
Source: Harmonizome dataset COMPARTMENTS Text-mining Protein Localization Evidence Scores
Set type: cellular component
Association: protein-cellular component associations from automated text-mining of biomedical literature
Measurement: association by text-mining

Genes (265):
GP2, ACR, SPAM1, CD46, DBH, ACRV1, RAB3D, SLC18A2, ANXA7, RAB3A, SCG3, MSH6, SYCN, SPACA1, DNAH8, ADM, CPE, ZP3, CYP51A1, ZPBP, ZP2, SLC30A10, CALM2, CALM3, CALM1,
ABCA3, CGB7, CGB5, CGB3, RAB26, CGB8, ATP8A1, ANXA4, PNLIP, ICA1, TMEM190, CALCRL, VAMP3, TBC1D10B, CCK, PAM, SPACA4, PLA2G1B, IZUMO1, ZAN, RAMP2, ATP6V0E1, UMOD, CHGA, MTBP,
RAB1B, CD55, PSMD8, HYAL4, TEKT3, RAB28, SLC30A8, STYX, ANXA1, RAP2B, SAR1A, ARF3, ZPBP2, AQP6, ZG16B, PROC, PTPRN, UHMK1, SELP, ZNF77, C4BPA, RAB27A, VAPA, AZU1, SNAP23,
STX1B, STXBP1, RPH3A, TEX101, SPINK2, GALNT3, ATP12A, ATP4A, CPLX2, DPEP3, PCSK2, DPEP2, C4B, PENK, GRK4, STX3, TEKT1, RAB3B, ALB, CEL, CD59, ENTPD1, POMC, ANXA2, TBC1D10A,
INS, STX2, AQP5, INPP5J, RAMP1, ANXA6, RNF19A, PLCB1, TALDO1, ADCY2, CHGB, SYT6, VEZT, KCNK6, VWF, RAP1A, NT5E, FTL, FTH1, CD63, ARSA, SERPINC1, PSMC3, AQP1, VAMP1,
PSMA1, VAMP2, ATP11A, ENTPD8, LTF, MGAM, CSN1S1, KRT84, REG1A, EXT2, CREB3L4, GNAZ, ABCB9, SCAMP2, PHB2, MMRN1, SERPINB1, GHRHR, PLAT, NPS, CPB1, SYPL1, TMED10, DNAJC5, PLA2G5,
PLG, ANXA11, SEMG1, NAPA, ACP3, USP5, ENTPD3, HSPA9, UCHL3, RAB27B, NSF, REG3A, CBR1, ABCA12, CPD, CD164, RAMP3, RAB3C, LPO, STX1A, PDE1A, ATP6V0A1, DPEP1, PLSCR1, TRIP11,
DNAJB6, GSN, KCNQ1, TH, SELENBP1, ENGASE, PLCZ1, GJA4, STOM, DYSF, FLOT1, LAMP2, CYBB, SFTPC, PROS1, CTSG, FGF7, F3, F2, PSEN1, ITGAM, PCCA, SYN1, POU2F3, SCARF1,
RAP1GAP, DECR1, PCSK1, BOC, USE1, ATP6AP1, FUT4, CLPS, RAPGEF3, SERPINB8, RAB10, GOPC, BLOC1S2, F2R, CDC16, C1R, PPBP, AKAP12, ITGA2B, GRIK4, DCSTAMP, PAEP, SERPINA5, BMP1, VAMP8,
C1S, CD68, MGAT4C, DSE, EXT1, CPA6, CPLX1, STX6, NPTXR, PLAUR, EDN1, PTPA, MTA1, DNTT, P4HTM, PRIMA1, RCVRN, UBA1, CD9, HAND2, NME3, GJA1, ESPN, IFT122, KLK1,
PGR, COG2, NME4, SRI, HSPA1B, GRIK1, CD79A, SNORA29, CLINT1, MMD, SSB, SYP, CKB, SEBOX, VDAC2

Set: secretory granule membrane
The lipid bilayer surrounding a secretory granule. (Gene Ontology, GO_0030667)
